Organism: Gallus gallus
Source: Gene Ontology annotations
Aspect: molecular function
Evidence codes: IEA electronic annotation

Genes annotated directly (3):
- SLC29A1 (solute carrier family 29 member 1): enables, IEA
- SLC43A3 (solute carrier family 43 member 3): enables, IEA
- SLC29A3 (solute carrier family 29 member 3): enables, IEA

GO term: guanine transmembrane transporter activity
Enables the transfer of guanine, 2-amino-6-hydroxypurine, from one side of a membrane to the other.
Identifier: GO:0015208
Parent terms: is a purine nucleobase transmembrane transporter activity
